Organism: Rattus norvegicus
Source: Gene Ontology annotations
Aspect: biological process
Evidence codes: IEA electronic annotation; ISO sequence orthology

Genes annotated directly (2):
- Ezh2 (enhancer of zeste 2 polycomb repressive complex 2 subunit): acts upstream of or within, ISO | involved in, IEA
- Ezh1 (enhancer of zeste 1 polycomb repressive complex 2 subunit): acts upstream of or within, ISO | involved in, IEA

GO term: hepatocyte homeostasis
Any biological process involved in the maintenance of the steady-state number of hepatocytes within a population of cells. Hepatocytes are specialized epithelial cells of the liver that are organized into interconnected plates called lobules.
Identifier: GO:0036333
Parent terms: is a homeostasis of number of cells
